regulation of cell proliferation involved in tissue homeostasis
Mus musculus, Gene Ontology annotations

Any process that modulates the frequency, rate or extent of cell proliferation resulting in the maintenance of a steady-state number of cells within a tissue.

Identifier: GO:0060784
Parent terms: is a regulation of cell population proliferation; part of homeostasis of number of cells within a tissue
Aspect: biological process
Evidence codes: IMP mutant phenotype

Genes annotated directly (1):
- Sox9 (SRY (sex determining region Y)-box 9): acts upstream of or within, IMP (occurs in intestine epithelium) PMID:17698607
